Organism: Mus musculus (genes given as human orthologs)
Source: Harmonizome dataset Allen Brain Atlas Adult Mouse Brain Tissue Gene Expression Profiles
Set type: tissue
Association: gene-tissue associations by differential expression of gene across tissues
Measurement: gene expression by in situ hybridization

High expression (671):
IRF8, RBMS1, SUN2, SCAI, GSS, MRGBP, FABP1, IL15RA, OLR1, PCDHA5, PDCD1, EPHA8, IGF1R, GTSF1, DHX35, GABRB2, TMPRSS3, PARD6A, ORC2, TBC1D2B, KCNC2, OR6N1, ARSJ, CWH43, RAMP3,
MGST2, CHRNA4, CEND1, GBA2, SMAD1, PRKG2, IRAG1, OC90, NDUFA10, TP63, TECTA, SCN2B, ATP10A, EXTL3, SPON1, AMOTL1, GKN2, GPR12, RAB11A, LENG9, FAM89A, PDP1, MEGF9, TLCD4, UNKL,
PCNP, LEF1, MYO5C, SYT9, TENT4B, CCDC136, TMEM131, SLC35E2B, ADGRA1, RNF220, PLEKHG1, NTNG1, RCSD1, KLHL11, PCP4, NUDT15, GRM1, CYP2R1, STRBP, PTPN4, TMEM258, LRTM2, SFMBT1, PRKCD, ACSL3,
PPP2R5D, WNT4, IRS2, RGS16, DLC1, TIMM23, CDYL, GLOD5, MB21D2, IL5, RBPJL, CACNA1C, B4GALT5, SAMD5, ALDH3B1, C16orf96, RASGEF1B, ZMAT4, ORC4, GABRA4, PLPP4, SECISBP2L, RAB4A, NUDT19, PRC1,
ADARB1, DDAH1, EML1, UTP14C, KCNJ12, CNTN5, TIAM1, MOB1A, ZSWIM2, CYP46A1, OR14J1, DERL1, ADARB2, GARRE1, RORA, DSCC1, AFAP1, IER3, CGAS, GADL1, MAP3K9, ATF4, TMEM163, MIEF2, ANAPC7,
CORO1B, SLITRK3, MYO1B, TIPARP, MARCHF10, RTTN, C1orf174, RIMS3, CLMN, NUP85, MYO5A, CIMAP2, SNX29, ESYT2, PTPN3, SHISAL1, MGST3, DYNC2I1, ANKRD34C, OXSR1, GPR107, GRID2IP, CHST11, BOK, TAGAP,
REG1A, NIN, FNDC4, KDM3B, APBB2, ZDHHC22, HS6ST1, WWTR1, TTC19, CHML, OTX2, CACNA1G, FAM110B, OSBPL5, NEK1, RIT1, LRRTM1, SOCS6, ARL3, XYLT2, HRH3, ERO1B, ADAM15, ZNF217, SLFN12L,
ZNF689, ADAMTS17, WDR62, OGFRL1, INPP5A, CKB, DRD3, SPTLC2, ELMO1, DPY19L2, RBFOX1, CTNNB1, FAM20C, TCF7L2, UBE2E3, TAFA4, FRYL, PEAK1, RHOBTB3, LHFPL6, PLGRKT, CNTN4, POLR1E, FAM228B, ADGRG2,
MATCAP1, SHC3, FAM185A, HDX, ARID5B, PAX1, TMPRSS15, ARSA, MUC20, FDXR, RSPO1, NSMF, SLC11A1, PAQR8, ARL8A, RAP1GDS1, MCCC2, PALM2AKAP2, NT5DC3, FLNB, CBX4, PRKCH, RAB3C, NR3C1, CDKL1,
GDPD5, ZNF804A, CTNND1, PSMA1, PRR16, MICAL3, AVPI1, SLC24A2, TNC, ADAMTS19, MFN2, GCDH, DUSP19, SYNJ2, SYT7, AP5B1, PPP2R2D, SPRY4, CNNM1, NDUFS4, EHBP1, ATRX, ZNF804B, TRMT61A, BOD1L1,
L1CAM, PPP4R4, NECAB1, RAB37, SLC24A3, KPNA2, USP15, ARL5C, FHDC1, SLITRK6, SLC25A37, TSPAN14, SENP1, SIAH1, ZAP70, DGKI, PLCB4, ABHD13, GTF2IRD1, CACNG5, SLC17A6, PPP1CB, POU5F2, PAXX, TMEM150A,
TM9SF3, TRPM6, CACNA1B, GGT7, BCCIP, TRNP1, C8orf76, STUM, SPATA21, TMEM167B, IYD, ALX4, GEMIN7, ASPSCR1, TMEM169, SNX25, CES5A, CHST2, UBE2U, C11orf52, NRIP3, PCCB, LYPD6, DCLK2, GJC1,
NOPCHAP1, XKR9, BLTP3B, ENDOU, EML3, NFATC1, GABRD, FAM221B, GALNT9, ZFAND6, TIMP2, TXNDC2, CLDN22, SH3D19, C11orf87, TLN2, HPX, FZD10, HR, TAF1, SAYSD1, FPGS, LSM6, FBXO9, PXMP4,
ACBD5, NTAQ1, ANXA6, CATSPERZ, CNTN6, SLC29A1, CCDC63, KCNQ3, MGAT5B, DIXDC1, INPP4B, SUB1, BICDL1, CHRNB2, ARCN1, CCDC116, ATP2A2, ENAH, RIPK1, SLC23A2, VANGL1, RIMS2, LCN12, DTWD2, TSC2,
ATP5F1D, GOT2, AKAP10, CERS4, ARL14EP, IAH1, ARHGEF2, BMERB1, KCNJ9, UNC5C, ARHGEF5, REV1, CCDC134, AFG1L, HOMER2, FEZ2, TKTL1, GBE1, CNKSR3, PTPN23, DAPK1, SLC3A2, TRIM39, RELL1, MRPS28,
CORO2A, TIMMDC1, SASH1, ATXN7L2, SLC10A1, IFITM5, OPN4, YBEY, ATOSB, DDHD1, DHDDS, SMIM3, SPOCK3, PHF21A, NANOS3, WNK2, LRRN2, GALNT17, HAGH, CLVS1, PROX1, AGFG1, WWC1, MED17, NDOR1,
USF1, UBTD1, ASAP2, FAM162B, LTB4R, ABHD12B, NXT1, RNF145, PIGY, GABBR2, MEDAG, LONP1, EBNA1BP2, SDK2, SLC26A3, S100A4, PRSS36, RASSF3, HTT, OCIAD2, PHKA2, ZNF182, SLC1A1, BCL2L13, IGSF9B,
AVPR2, STAG2, GLB1L2, BLOC1S1, SPESP1, CDH2, OCEL1, RORB, B9D1, TXNRD1, CTRC, ZNF704, PPFIBP1, TMEM127, TGIF2, CD53, MBIP, DCAKD, RASL11A, CPLX1, ZDHHC17, OPN3, LARP4B, BTBD2, SERBP1,
SACK1C, LAMP2, WAC, COASY, ENO3, WDR44, ZNF638, MPHOSPH9, GPAT2, RGS8, OPA3, IGFALS, ACTRT2, PPP3CC, ARMCX2, TSPAN4, KRT75, KCNIP4, DDX41, LTN1, PMVK, CCDC184, MYO3B, FOXRED2, FAM81B,
NMI, TLK2, RRAS, CREG1, HDAC9, TANGO6, ATG4B, KIF1A, NSMCE2, EPN3, PEX16, RBBP9, MCU, NUP214, KCND3, DLX4, REEP1, ERP27, BORCS8, ROBO1, MANBA, CRYBG1, C14orf93, SAFB2, NMNAT2,
COLGALT2, TXNDC8, TRIT1, RRM2, TMEM80, MYRIP, LOXL3, OSBPL3, MRGPRD, STXBP4, FAR2, ACAD11, RETREG1, TPRG1, MEOX2, CUL9, CDH8, NAA30, RHBDD3, TTC5, AKR1E2, MARCHF5, C1orf159, DLGAP4, ZNF296,
CLVS2, ZNF605, SLC66A1, ID4, FADS6, MGAT5, SHPRH, MYLK4, TRAPPC6A, FAM91A1, ORAI3, LMCD1, SEPTIN10, FGF17, ACTRT3, SCGB3A2, MECP2, PSTPIP1, MSX2, GRK5, CDNF, FRAS1, DMRTA1, TBCD, MRPL51,
FH, TMEM41A, SRRM4, MOSPD2, ADAMTS15, GDF11, GTPBP10, ATP11A, NHERF1, LIN37, PARP1, ASF1A, UTP11, RNF112, SCUBE2, COPZ1, CLCF1, SPAG9, SLC37A2, RAD23A, ABT1, GRB14, KCTD2, NME6, CDKL5,
LARS2, TYK2, SHANK3, ZFAT, GOLGA1, ZBTB25, MLF2, DAGLA, EPHA1, NFKB1, TRPC3, TEKT5, C11orf65, TOM1, ERC1, GRAMD2B, PHLPP1, EMSY, CDK18, PPP1R21, MPP7, GPC1, GPR151, COL6A6, BECN1,
LRRC7, POLB, C2CD2, KBTBD4, SLC6A17, GDF2, TSG101, CDK12, SHMT2, IMP4, FLRT1, NR1D1, CDAN1, CHRNE, MARS1, GLRX, ARHGAP44, NELL1, PTPRJ, RITA1, NDUFAF4, PIAS2, SGCB, DHX33, SEC14L4,
SLC7A8, RGS7, NDFIP1, SPTAN1, KITLG, CCDC169-SOHLH2, CCDC81, NT5C3B, SPTSSB, SLC7A13, RBM48, KCNA4, IQUB, PRKDC, TSPAN33, ZNF707, DEPDC5, AGRN, TAS2R13, TOE1, SLC36A2, RNF6, ZCCHC7, RRP9, GNB3,
THEM5, GALNT14, TADA3, HIVEP1, FGF9, SUPT4H1, DNAAF3, PARP2, TGDS, CACNB2, RIMS1, EEF2KMT, TTC14, DPP9, FSCN1, NAPSA, RWDD3, EEA1, RBM44, BPIFB4, ZNF383

Low expression (511):
NEGR1, ASPHD2, ZG16, IZUMO1R, PARM1, TRDN, GPR85, SARDH, SDR16C5, OR2T8, GRXCR2, ARL5B, SLC26A8, CNOT4, TAF4B, SLC27A2, DLX1, COL6A1, FAIM, STAC2, LRRC66, CYB561A3, CRHR1, SRGAP3, SLC32A1,
CNR1, KCNC4, FOSL2, RPS19, PMCH, ASB2, GMDS, EPB41L1, SERPINI1, MTHFD2, TRIB3, NFXL1, REX1BD, TMED6, RGS10, RELN, MCEMP1, RPS7, GAD1, B4GALT6, GOLGA7B, SLC5A11, SSBP2, CPA1, PPP1R7,
SLC14A2, GMFB, ERP29, SFRP1, ZMIZ1, TRMT9B, COQ4, GPR171, WASHC1, SERP1, LAIR1, NRAP, TRIQK, SOAT2, RIPOR3, GJD2, DTNBP1, MTBP, SRPRA, NSMCE1, IDO1, CBLC, INHBC, CCNB1, KCNV2,
GAD2, SLC22A13, PENK, MRPL32, BPIFA3, TBATA, CD274, CCDC39, CYB5B, DSC3, ATP13A3, PRMT2, ITIH1, ME2, ELMOD1, ERAP1, TLE3, SLC68A1, TRIR, BRD8, VMO1, OTOF, SLC51B, IDS, RPS12,
HSD17B2, KCNIP1, CROCC, TGM6, ZFYVE26, EEFSEC, ITGB6, NGEF, DEPDC1B, MAP2K1, MYBPH, ARHGAP33, GCNT2, SLC51A, MAN1A1, NAA60, IL2RB, LRRC69, STOM, SCRG1, ELL3, COL19A1, MLC1, NELFE, ADGRL2,
ELF2, ASCC3, POLD2, PDIA3, FXYD6, DLX2, DNER, SGPP1, BLM, CNGA2, CSK, PHACTR1, CRTAC1, XIRP1, ARFIP1, KIFC1, ATP8A1, LXN, ORMDL3, ZNF420, STX1B, FCER1A, CLDND1, ZBTB39, CLEC1B,
PADI4, TMEM109, DGKD, UBASH3B, RADIL, IMPA2, DHRS7C, ITFG1, GTF2A2, STX19, RCAN1, RASSF8, ACTR3, GPR141, ALCAM, C1QTNF3, DCBLD1, NFIL3, MUC6, MCTP1, LAMP5, RBMX2, DGKB, SCG2, UBR1,
ZSCAN20, SEPTIN14, BEST2, LIAS, CHMP2A, CD200R1, KIF23, SGCD, RAPGEF4, MCRIP2, ATP6V1B2, ERBB4, ARNT2, CYGB, KRT7, PAX9, SLC33A1, SIRPB1, PPM1D, ART5, OPRD1, PRSS12, SFTPC, SLC6A3, KNL1,
RAB43, FRG1, FIGNL1, CBX3, TMPRSS6, HSPA14, GNG11, MAP3K21, PFKFB3, POLR2B, ANTXR1, CLIP4, TRPC7, ACADL, CCN5, ASF1B, LAMA3, LCA5L, SEMA3A, CRYBB1, DOK5, PP2D1, MTUS2, NLRP3, AGPAT4,
TMPRSS5, MYOZ1, KLK5, EFHD1, LIFR, CDKN2C, GFRA2, BUB1, CLN3, GRPR, PROC, PDE1C, FAM76B, LRRC1, ARL5A, NMUR2, MAP4K1, ETAA1, APOC2, GINS4, CDH18, AP1G2, OTP, NDN, HEMGN,
SLC6A1, PCSK1, SCG3, KIT, SLC5A7, SOCS5, HPCA, FAM90A1, CREB3L3, PPP1R9A, RHBDD1, DCAF17, PRKACB, FUCA2, RETN, CRH, CMC2, HIP1, ILF2, RNFT2, ACOT8, TAC1, GUCY2F, MATCAP2, TAS2R40,
SORCS1, NNMT, ESM1, UBE2C, PDE3B, VARS2, MAPRE1, MCOLN3, FGF19, ARHGEF39, NAT2, LAMTOR1, CCL2, CCKBR, ISY1-RAB43, TRAPPC2L, LOXL4, BCAS2, OR1N2, EBF1, GRTP1, HPS4, LMO2, ADAMTSL5, ARL11,
FHIT, EDDM3B, C12orf43, TMEM97, TIMM29, RPP25, HEPACAM, MS4A13, TMA16, COL6A2, VANGL2, SLC10A6, TMED4, SBDS, MRPL35, ARL4A, CACUL1, NKAIN3, DNAJB12, MCHR1, RAB9A, CCRL2, SLC31A2, TMEM234, SLC19A2,
NDRG3, DKKL1, INTS7, KCNK13, TRIB2, TCIM, ART4, WDHD1, D2HGDH, JAK1, LRAT, RTL5, TMEM94, AMELY, ABI2, TADA2A, PIF1, SSH2, BNIP3, SORL1, GUCY1A1, PPIL1, MCM3AP, LSM2, PTAFR,
AKR1B1, GCK, AFDN, PARD3, OTOG, PPM1M, VPREB3, MLXIPL, LPP, ECEL1, RFTN1, BIK, LAT2, VIL1, SLC16A6, VPS26B, GTF2H2, CNR2, HAS2, FRZB, GABRG2, RBBP8, RYR2, SYPL1, IQSEC3,
GPR37, MAP2, GZMH, CCL22, ABCC9, TNFSF15, LRPAP1, RGS1, SOX14, ACKR1, SAMD4A, HUWE1, CMTM4, KYAT3, CDKN2B, C5AR1, ZC3H8, UTRN, WDTC1, DDX6, ONECUT2, NETO1, PIPOX, TARM1, SLC5A3,
POC5, APLP1, FRRS1, PEX11B, IGFBP6, SSPOP, VAT1L, PID1, CLEC12A, HOXD10, ITPKC, PKIG, HTRA1, SBNO1, CTSK, HNMT, SLA, GORASP2, THBD, SNRNP200, TOR4A, FASLG, PSD, SH3RF1, BBS10,
TBC1D1, DLG1, MAML3, OSR1, DCAF4, DYRK1B, GORASP1, RNASEH2B, SPMIP3, UNG, TFAP2A, MYL12B, TULP4, VIP, CYP39A1, CMTM3, MZB1, MTSS2, SLC35F1, GMPPB, PKD1L3, HPCAL1, TMEM218, PROCR, GABRA6,
SYTL5, ATP6V0A4, ATP2B4, DAB1, GFPT2, PPIP5K2, ETV6, EXO5, ETV3, BTRC, COIL, FOXB1, SLC16A4, FHL1, FHL5, IL20RB, KCNH7, MIDEAS, NUP93, LEPROT, CCN3, PPP1R3A, RELB, PCNX3, ILKAP,
GK5, PAGR1, CRIPTO, CYTL1, TTC3, PFKFB4, BTG3, CDT1, CCR6, ADAM20, DOC2A, MARCHF1, LNPEP, TYW1, IPMK, ATP5IF1, TLE6, ZNF623, CHRNA7, CNTD1, STIL, RIMKLB, FAM162A, MSRB2, MAT1A,
CMBL, OCLN, ACTL6B, MARCHF3, CCN1, LRR1, PRDM16, PSME1, MELTF, RPN1, GUCA1B

Set: central lateral nucleus
